decreased susceptibility to hepatic steatosis
Mus musculus (genes given as human orthologs), Harmonizome dataset MPO Gene-Phenotype Associations

less likely than normal to develop hepatic steatosis (Mammalian Phenotype Ontology, MP_0002310)

Link: http://www.informatics.jax.org/searches/Phat.cgi?id=MP:0002310
Set type: phenotype
Association: gene-phenotype associations from phenotyping studies of knockout mice
Measurement: association by various assays depending on phenotype

Genes (57):
ABCG1 ACOT11 ACOT13 AKT1 ARRDC3 C3 CAV1 CCAR2 CCL13 CIDEC CNOT3 COL1A1 CRBN CRTC3 DGAT1 DNAJC15 DUSP1 FFAR1 G0S2 GATM HIF1AN ITPRID2 JUND LEP MAPK8IP1
MARK2 MARK3 MFSD2A MIR378A MOGAT2 MSTN NCOA3 NCOR2 NOCT NPC1L1 NR2C2 PASK PLIN2 PNRC2 PPARG PRKAB1 PRKAR2B RCAN2 SCD SERTAD2 SGMS2 SIK3 SLC16A1 SOAT2 SOCS2
SRA1 STARD10 TICAM1 TLR2 TRPV1 UCN3 UTS2
